negative regulation of membrane protein ectodomain proteolysis (GO:0051045)
Mus musculus, miEAA, GO Annotations indirect mature

microRNAs (54):
mmu-let-7b-5p mmu-let-7e-5p mmu-miR-101a-3p mmu-miR-101b-3p mmu-miR-106a-5p mmu-miR-106b-5p mmu-miR-1192 mmu-miR-124-3p mmu-miR-130a-3p mmu-miR-130b-3p mmu-miR-143-3p mmu-miR-144-3p mmu-miR-149-5p mmu-miR-15a-5p mmu-miR-17-5p mmu-miR-181a-5p mmu-miR-181b-5p mmu-miR-186-5p mmu-miR-19a-3p mmu-miR-19b-3p mmu-miR-206-3p mmu-miR-20a-5p mmu-miR-20b-5p mmu-miR-217-5p mmu-miR-21a-5p
mmu-miR-221-3p mmu-miR-27a-3p mmu-miR-291b-3p mmu-miR-301a-3p mmu-miR-301b-3p mmu-miR-3082-5p mmu-miR-30a-5p mmu-miR-30c-5p mmu-miR-329-3p mmu-miR-344d-3p mmu-miR-344e-3p mmu-miR-34b-5p mmu-miR-362-3p mmu-miR-410-3p mmu-miR-421-3p mmu-miR-425-5p mmu-miR-466b-3p mmu-miR-466c-3p mmu-miR-466l-3p mmu-miR-466p-3p mmu-miR-495-3p mmu-miR-509-3p mmu-miR-5098 mmu-miR-5101 mmu-miR-721
mmu-miR-7b-5p mmu-miR-802-5p mmu-miR-9-5p mmu-miR-93-5p
